Organism: Homo sapiens
Source: PathWhiz, Enrichment Map gene sets

Genes (8):
GNAQ, GNB1, GNG2, HRH1, ITPR1, NFKB1, PLCB1, PRKCB

Pathway: Dexbrompheniramine H1-Antihistamine Action
Identifier: PW058503
